Arid3a (AT-rich interaction domain 3A)
Mus musculus, TFLink, small-scale evidence

Targets (3):
- Cr2 (complement receptor 2): inferred by curator [TRRUST]; PMID 19487031, 29087512
- Igh (immunoglobulin heavy chain complex): inferred by curator [TRRUST]; PMID 21955986, 19214191, 29087512; inferred by curator [TRRUST]; PMID 21955986, 19214191, 29087512
- Igh-VJ558 (immunoglobulin heavy chain (J558 family)): inferred by curator [TRRUST]; PMID 21955986, 19214191, 29087512
